ATP binding
Pseudomonas aeruginosa PAO1, Gene Ontology annotations

Binding to ATP, adenosine 5'-triphosphate, a universally important coenzyme and enzyme regulator.

Identifier: GO:0005524
Synonyms: Mg-ATP binding; MgATP binding
Parent terms: is a adenyl ribonucleotide binding; is a purine ribonucleoside triphosphate binding; is a anion binding
Aspect: molecular function
Evidence codes: IBA biological aspect of ancestor; IDA direct assay; IEA electronic annotation

Genes annotated directly (1):
- fleN (flagellar synthesis regulator FleN): enables, IDA PMID:10629180; IBA

Genes annotated directly: enables, IEA (326):
ndk, selD, aroK, PA0686, PA4037, PA5166, PA0073, PA2329, ddlA, cobO, PA0666, PA4279, PA1429, PA0492, purD, PA3672, dnaJ, PA2912, mutL, PA5074, pilR, mifR, murE, secA, recB,
pvdT, pckA, PA0779, PA3579, dnaX, PA2308, PA5231, purL, PA4192, PA2812, recF, nosF, priA, ppkA, PA2354, cca, PA0184, pheT, nirQ, thrS, folC, PA1782, PA3728, purT, PA3690,
PA0787, thiL, PA1400, metG, PA4861, PA5152, pstB, tmk, acoR, recA, hisP, proS, PA1386, PA3481, PA3088, ftsK, PA4505, mfd, PA3920, PA1572, PA4673, PA1256, recG, stk1, lon,
PA2371, groES, rbsA, msbA, PA0206, ppsA, nrdJa, PA4143, PA3460, recQ, cysC, dbpA, PA2449, ispE, pcnB, rtcR, PA2732, PA3442, gyrB, znuC, PA3950, PA4322, glnS, PA4511, PA2987,
uvrA, PA2665, PA3838, fruK, PA2707, proB, serS, PA4064, rimK, coaE, ileS, PA5503, sucC, recD, rfaE, tyrS2, PA0657, PA4149, radA, mpl, PA2613, PA2435, carA, PA1766, PA5376,
dnaB, xcpR, PA0459, PA4910, PA1527, aspS, PA3937, spuF, nrdD, dnaK, liuD, glyQ, ribF, PA2138, PA2350, PA3070, PA3272, ftsE, PA4706, PA4576, ntrC, accC, uvrB, PA4456, PA1335,
birA, wzt, PA4461, PA0494, atpD, PA0603, pilT, PA4595, thiI, PA3228, lpxK, aotP, PA4465, PA4780, aprD, PA4438, mutS, algB, PA1945, PA5436, kdpC, atuF, PA3638, PA2942, tyrS1,
metK, ftsH, rep, dnaA, kdpB, PA3212, guaA, PA4222, aph, PA1876, clpV1, rho, trpS, fepC, PA3514, cmk, rhl, PA4873, ddlB, glyS, PA4539, PA2005, PA0209, cysS, lysS,
PA1192, murC, atpG, PA3297, PA1372, PA5094, PA2341, PA1549, atpC, PA1196, braF, pauA, PA2106, PA2502, fliI, recN, PA3375, PA2727, PA5023, clpB, PA1113, glnE, PA1953, PA0486, murF,
adk, PA1045, fleR, recC, PA3023, murD, hscA, PA3254, PA2112, cbrB, PA4909, PA3019, phnC2, PA4223, hisS, PA3891, PA5290, PA0326, PA3314, PA2353, cysN, PA1697, PA1944, PA0716, PA1345,
parE, PA3961, alaS, ccmA, PA3187, leuS, glpK, PA0428, mgtA, hasD, ruvB, glk, PA2725, argB, argG, PA3447, PA4021, clpA, modC, PA3932, phhR, PA1662, pdxY, PA2061, PA4506,
PA0799, rbsK, PA2294, mtlY, argS, cobB, PA4862, PA2408, potA2, nadE, purK, PA2840, gshB, PA1866, PA1807, bioD, gmk, PA0976, PA2359, PA4399, PA2857, braG, PA3365, fleQ, PA4594,
PA4978, PA1339, uvrD, PA3376, PA2875, pilU, cysA, PA4724, carB, gltX, PA4949, valS, PA3308, PA1663, PA1405, miaA, narX, PA0136, PA1769, pheS, PA0860, PA3466, PA0022, PA1762, ruvA,
PA3538

Genes annotated directly: enables, IEA; IBA (16):
aceK atpA clpX groEL gyrA hslU htpG nrdA PA1068 PA1425 PA1964 PA3919 PA3981 PA5252 parC pvdE

Genes annotated directly: enables, IBA (5):
- glnK (nitrogen regulatory protein P-II 2)
- PA2683 (serine/threonine dehydratase)
- minD (cell division inhibitor MinD)
- pgk (phosphoglycerate kinase)
- tadZ (hypothetical protein)
